Organism: Homo sapiens
Source: Enrichr library Epigenomics Roadmap HM ChIP-seq
Set type: genes marked by a histone modification in a cell type, from ChIP-seq
Resource: http://www.roadmapepigenomics.org/

Genes (106):
- ZNF728 (zinc finger protein 728)
- SEL1L2 (SEL1L2 adaptor subunit of SYVN1 ubiquitin ligase)
- PCDHGA3 (protocadherin gamma subfamily A, 3)
- KRTAP10-9 (keratin associated protein 10-9)
- ZNF117 (zinc finger protein 117)
- ARHGAP39 (Rho GTPase activating protein 39)
- HSPA2 (heat shock protein family A (Hsp70) member 2)
- ZNF418 (zinc finger protein 418)
- OR2F2 (olfactory receptor family 2 subfamily F member 2)
- ZNF266 (zinc finger protein 266)
- PRH2 (proline rich protein HaeIII subfamily 2)
- MCC (MCC regulator of Wnt signaling pathway)
- PCDHGB2 (protocadherin gamma subfamily B, 2)
- OR8H3 (olfactory receptor family 8 subfamily H member 3)
- ZNF722 (zinc finger protein 722)
- PRB2 (proline rich protein BstNI subfamily 2)
- SLC10A5 (solute carrier family 10 member 5)
- KRTAP10-12 (keratin associated protein 10-12)
- OR4C16 (olfactory receptor family 4 subfamily C member 16)
- SNX16 (sorting nexin 16)
- ZNF595 (zinc finger protein 595)
- OR1F1 (olfactory receptor family 1 subfamily F member 1)
- KRTAP10-11 (keratin associated protein 10-11)
- NKX2-4 (NK2 homeobox 4)
- PTPRQ (protein tyrosine phosphatase receptor type Q)
- KLF14 (KLF transcription factor 14)
- ZNF561 (zinc finger protein 561)
- OR5M9 (olfactory receptor family 5 subfamily M member 9)
- OR10H4 (olfactory receptor family 10 subfamily H member 4)
- ASB2 (ankyrin repeat and SOCS box containing 2)
- PEG3 (paternally expressed 3)
- KRTAP10-5 (keratin associated protein 10-5)
- KRTAP10-2 (keratin associated protein 10-2)
- GRIK2 (glutamate ionotropic receptor kainate type subunit 2)
- KRTAP10-10 (keratin associated protein 10-10)
- OR5L2 (olfactory receptor family 5 subfamily L member 2)
- CBR1 (carbonyl reductase 1)
- OR2M5 (olfactory receptor family 2 subfamily M member 5)
- KRTAP10-4 (keratin associated protein 10-4)
- KCNJ18 (potassium inwardly rectifying channel subfamily J member 18)
- KRTAP10-6 (keratin associated protein 10-6)
- FGF10 (fibroblast growth factor 10)
- MSL3B (MSL complex subunit 3B)
- KDM3A (lysine demethylase 3A)
- XIAP (X-linked inhibitor of apoptosis)
- PRH1 (proline rich protein HaeIII subfamily 1)
- ZNF726 (zinc finger protein 726)
- OR8H2 (olfactory receptor family 8 subfamily H member 2)
- PCDHA3 (protocadherin alpha 3)
- OR2M3 (olfactory receptor family 2 subfamily M member 3)
- THEM4 (thioesterase superfamily member 4)
- OR10H3 (olfactory receptor family 10 subfamily H member 3)
- FAAH (fatty acid amide hydrolase)
- PCDHA10 (protocadherin alpha 10)
- ZNF490 (zinc finger protein 490)
- GVINP1 (GTPase, very large interferon inducible pseudogene 1)
- PCDHGA11 (protocadherin gamma subfamily A, 11)
- PCDHGB6 (protocadherin gamma subfamily B, 6)
- OR2M7 (olfactory receptor family 2 subfamily M member 7)
- TYRP1 (tyrosinase related protein 1)
- LRRC28 (leucine rich repeat containing 28)
- PCDHA1 (protocadherin alpha 1)
- ZNF90 (zinc finger protein 90)
- ZNF735 (zinc finger protein 735)
- SFI1 (SFI1 centrin binding protein)
- OR5L1 (olfactory receptor family 5 subfamily L member 1)
- KRTAP10-3 (keratin associated protein 10-3)
- PRB3 (proline rich protein BstNI subfamily 3)
- OR4A5 (olfactory receptor family 4 subfamily A member 5)
- HCN1 (hyperpolarization activated cyclic nucleotide gated potassium channel 1)
- KRTAP10-8 (keratin associated protein 10-8)
- OR1F2P (olfactory receptor family 1 subfamily F member 2 pseudogene)
- MSL3 (MSL complex subunit 3)
- CNTN6 (contactin 6)
- KRTAP10-1 (keratin associated protein 10-1)
- PCDHB5 (protocadherin beta 5)
- BIRC8 (baculoviral IAP repeat containing 8)
- ZFP14 (ZFP14 zinc finger protein)
- ZNF506 (zinc finger protein 506)
- OR9G1 (olfactory receptor family 9 subfamily G member 1)
- OR4A8 (olfactory receptor family 4 subfamily A member 8 (gene/pseudogene))
- PRB1 (proline rich protein BstNI subfamily 1)
- NOS3 (nitric oxide synthase 3)
- KCNJ12 (potassium inwardly rectifying channel subfamily J member 12)
- RANBP17 (RAN binding protein 17)
- EVX2 (even-skipped homeobox 2)
- ZNF486 (zinc finger protein 486)
- TJP1 (tight junction protein 1)
- CRISP2 (cysteine rich secretory protein 2)
- ZNF732 (zinc finger protein 732)
- PCDHGB8P (protocadherin gamma subfamily B, 8 pseudogene)
- HSP90AB1 (heat shock protein 90 alpha family class B member 1)
- OR2M2 (olfactory receptor family 2 subfamily M member 2)
- ZNF562 (zinc finger protein 562)
- OR8H1 (olfactory receptor family 8 subfamily H member 1)
- RPF1 (ribosome production factor 1 homolog)
- AGGF1 (angiogenic factor with G-patch and FHA domains 1)
- ZNF679 (zinc finger protein 679)
- ZNF729 (zinc finger protein 729)
- USP9Y (ubiquitin specific peptidase 9 Y-linked)
- ZNF718 (zinc finger protein 718)
- ZNF716 (zinc finger protein 716)
- PRB4 (proline rich protein BstNI subfamily 4)
- ZNF708 (zinc finger protein 708)
- HSP90AB3P (heat shock protein 90 alpha family class B member 3, pseudogene)
- OR4C6 (olfactory receptor family 4 subfamily C member 6)

Gene list: H3K9me3 CD8 Naive Primary Cells
